MP:0001431 abnormal eating behavior
Mus musculus, Enrichr library MGI Mammalian Phenotype 2017

Set type: genes associated with a phenotype

Genes (58):
- Acot13 (acyl-CoA thioesterase 13)
- Actb (actin, beta)
- Agrp (agouti related neuropeptide)
- Agtr2 (angiotensin II receptor, type 2)
- Apba2 (amyloid beta precursor protein binding family A member 2)
- Hap1 (huntingtin-associated protein 1)
- Atp8a2 (ATPase, aminophospholipid transporter-like, class I, type 8A, member 2)
- Brd2 (bromodomain containing 2)
- Cacna2d2 (calcium channel, voltage-dependent, alpha 2/delta subunit 2)
- Cckbr (cholecystokinin B receptor)
- Ces1g (carboxylesterase 1G)
- Clock (clock circadian regulator)
- Crhr2 (corticotropin releasing hormone receptor 2)
- Csf1 (colony stimulating factor 1 (macrophage))
- Dusp1 (dual specificity phosphatase 1)
- Eif2ak4 (eukaryotic translation initiation factor 2 alpha kinase 4)
- Errfi1 (ERBB receptor feedback inhibitor 1)
- Foxp2 (forkhead box P2)
- Fto (FTO alpha-ketoglutarate dependent dioxygenase)
- Gatm (glycine amidinotransferase (L-arginine:glycine amidinotransferase))
- Glb1 (galactosidase, beta 1)
- Gnas (GNAS complex locus)
- Gpd2 (glycerol phosphate dehydrogenase 2, mitochondrial)
- Gpsm1 (G-protein signalling modulator 1 (AGS3-like, C. elegans))
- Gtf2ird1 (general transcription factor II I repeat domain-containing 1)
- Igf2bp1 (insulin-like growth factor 2 mRNA binding protein 1)
- Igfbp3 (insulin-like growth factor binding protein 3)
- Lep (leptin)
- Lepr (leptin receptor)
- Maoa (monoamine oxidase A)
- Mark2 (MAP/microtubule affinity regulating kinase 2)
- Mboat7 (membrane bound O-acyltransferase domain containing 7)
- Mc3r (melanocortin 3 receptor)
- Mgll (monoglyceride lipase)
- Ncoa3 (nuclear receptor coactivator 3)
- Ncor2 (nuclear receptor co-repressor 2)
- Nfic (nuclear factor I/C)
- Nos2 (nitric oxide synthase 2, inducible)
- Npy1r (neuropeptide Y receptor Y1)
- Npy2r (neuropeptide Y receptor Y2)
- Nr2c2 (nuclear receptor subfamily 2, group C, member 2)
- Otc (ornithine transcarbamylase)
- Pdyn (prodynorphin)
- Pex7 (peroxisomal biogenesis factor 7)
- Pnrc2 (proline-rich nuclear receptor coactivator 2)
- Ptprd (protein tyrosine phosphatase receptor type D)
- Runx3 (runt related transcription factor 3)
- Scd1 (stearoyl-Coenzyme A desaturase 1)
- Scnn1a (sodium channel, nonvoltage-gated 1 alpha)
- Sh3pxd2a (SH3 and PX domains 2A)
- Sik3 (SIK family kinase 3)
- Slc34a1 (solute carrier family 34 (sodium phosphate), member 1)
- THUMPD3-AS1
- Tlr5 (toll-like receptor 5)
- Tor1a (torsin family 1, member A (torsin A))
- Wfs1 (wolframin ER transmembrane glycoprotein)
- Zeb1 (zinc finger E-box binding homeobox 1)
- Zfhx3 (zinc finger homeobox 3)
